Melanocyte, Eye
Homo sapiens, CellMarker 2.0

Cell Ontology: CL:0000148
Papers: Multi-species single-cell transcriptomic analysis of ocular compartment regulons. Nature communications 2021 (PMID 34584087)
Tissue: Eye
Condition: normal

Marker genes (2):
- MLANA (melan-A): experiment (PMID 34584087)
- PMEL (premelanosome protein): experiment (PMID 34584087)
